Mmb_330, allen brain
Homo sapiens, Human Reference Atlas ASCT+B tables

Located in: hypothalamus
Organ: allen brain
References: Siletti, Kimberly et al. 2022. "Transcriptomic diversity of cell types across the adult human brain." bioRxiv. https://doi.org/10.1101/2022.10.12.511898; https://doi.org/10.1101/2022.10.12.511898

Gene markers (3):
PITX2, NTNG1, RP3-401D24.1
